Organism: Homo sapiens
Source: Probes & Drugs

Targets (3):
- ABL1 (ABL proto-oncogene 1, non-receptor tyrosine kinase): biochemical pActivity 5.42
- CDK1 (cyclin dependent kinase 1): biochemical pActivity 5.55
- EGFR (epidermal growth factor receptor): biochemical pActivity 7.72; cellular pActivity 7.52

Compound: PD084059
